GO term: FBXO family protein binding
Species: Rattus norvegicus
Database: Gene Ontology annotations
Description: Binding to a member of the FBXO protein family. Members of this family have an F-box protein motif of approximately 50 amino acids that functions as a site of protein-protein interaction.
Identifier: GO:0098770
Parent terms: is a protein binding
Aspect: molecular function
Evidence codes: IEA electronic annotation; ISO sequence orthology

Genes annotated directly (2):
- Birc2 (baculoviral IAP repeat-containing 2): enables, IEA; ISO
- Cdk6 (cyclin-dependent kinase 6): enables, IEA; ISO
